Squamous cell carcinoma of oropharynx
Homo sapiens, Enrichr library DisGeNET

Set type: genes associated with a disease
Resource: https://www.disgenet.org

Genes (69):
AKT1, APEX1, ARHGAP24, ATR, BCL2, BCL2L1, CADM1, CD33, CD44, CDK2AP2, CDKN2A, CHFR, CST6, CTNNBL1, DAPK1, E2F1, E2F2, EGFR, ERBB2, ERBB3, ERCC2, ERCC4, ERCC5, FAS, FASLG,
FGFR3, GSTP1, IL10, IL1A, ING1, KRAS, LAMTOR2, LOX, MDM4, MET, MGMT, MIR146A, MIR149, MIR499A, MMP9, MYBBP1A, MYOF, NAT2, NR1H2, OGG1, PDCD4, PEG3, PPP1R2C, PTEN, PTGS2,
PTHLH, RAP1GAP, RARB, RPP14, S100A9, SF3B6, SHH, SUB1, TIMP3, TLR5, TLR7, TNF, TNFRSF10B, TP53, TP73, VCP, XPC, XRCC1, ZNF248
